positive regulation of translational termination
Gallus gallus, Gene Ontology annotations

Any process that activates or increases the frequency, rate or extent of translational termination.

Identifier: GO:0045905
Synonyms: up regulation of translational termination; up-regulation of translational termination; upregulation of translational termination
Parent terms: is a regulation of translational termination; is a positive regulation of protein-containing complex disassembly; is a positive regulation of translation
Regulates: positively regulates translational termination
Aspect: biological process
Evidence codes: IBA biological aspect of ancestor; IEA electronic annotation; ISS sequence or structural similarity

Genes annotated directly (1):
- JMJD4 (jumonji domain containing 4): involved in, IBA; IEA; ISS
